Organism: Xenopus tropicalis
Source: Gene Ontology annotations
Aspect: biological process
Evidence codes: IBA biological aspect of ancestor; ISS sequence or structural similarity

Genes annotated directly (2):
- hnmt (histamine N-methyltransferase): acts upstream of or within, ISS
- asmt (acetylserotonin O-methyltransferase): involved in, IBA

Further genes annotated to more specific terms (53):
alkbh8, bud23, dalrd3, dimt1, emg1, fbl, fdxacb1, ftsj1, ftsj3, gtpbp3, henmt1, larp7, lcmt2, LOC100492758, mettl1, mettl1-B, mettl14, mettl15, mettl16, mettl5, mettl6, mrm2, ndufaf7, nop2, nsun2,
nsun3, nsun5, nsun6, ntmt1, onecut2, ramac, setd6, setd7, tarbp1, tfb1m, tfb2m, tgs1, thada, thumpd2, thumpd3, trmt10a, trmt10b, trmt13, trmt44, trmt5, trmt6, trmt61a, trmt61b, trmt9b, tyw2,
wdr4, wdr6, zcchc4

GO term: methylation
The process in which a methyl group is covalently attached to a molecule.
Identifier: GO:0032259
Parent terms: is a metabolic process
Child terms with annotated genes: macromolecule methylation (53)
